Organism: Mus musculus
Source: miEAA, miRPathDB GO Molecular function mature

microRNAs (4):
- mmu-miR-1839-5p
- mmu-miR-196a-5p
- mmu-miR-196b-5p
- mmu-miR-331-5p

microRNA set: translation initiation factor activity
